Organism: Homo sapiens
Source: Probes & Drugs

Targets (5):
- CYP2D6 (cytochrome P450 family 2 subfamily D member 6 (gene/pseudogene)): biochemical pActivity 6.3
- KCNH2 (potassium voltage-gated channel subfamily H member 2): cellular pActivity 5.05
- SLC6A2 (solute carrier family 6 member 2): biochemical pActivity 9.0
- SLC6A3 (solute carrier family 6 member 3): biochemical pActivity 7.9
- SLC6A4 (solute carrier family 6 member 4): biochemical pActivity 8.0

Compound: PD182382
